recombinase activating gene 1 deficiency
Rattus norvegicus, Rat Genome Database disease ontology annotations

A severe combined immunodeficiency that is the result of a mutation on Chromosome 6 RAG1 gene involving genetic rearrangement of both the T- and B-lymphocyte receptor genes.

Identifier: DOID:0060011
Parent terms: is a severe combined immunodeficiency
Evidence codes: ISO sequence orthology

Genes annotated directly (1):
- Rag1 (recombination activating 1): ISO from ClinVar PMID:10891452
